Organism: Homo sapiens
Source: miEAA, NPInter precursor

microRNAs (1):
hsa-mir-194-2

microRNA set: SNRPE
